Set: Microcephalic osteodysplastic primordial dwarfism type 1
Species: Homo sapiens
Database: Enrichr library Rare Diseases GeneRIF ARCHS4 Predictions
Set type: genes associated with a disease
Resource: https://www.ncbi.nlm.nih.gov/gene/about-generif

Genes (200):
ABCE1 AFG2A AHCTF1 ALMS1 ANAPC1 ARHGAP11A ARHGAP11B ASCC3 ASPM ATAD2 ATAD5 AURKA BAZ1B BCLAF1 BIRC6 BLM BMS1 BRCA1 BRCA2 BRIP1 BUB1 BUB1B CAD CCNA2 CCNF
CCT5 CDC25A CDC6 CDCA2 CENPC CEP295 CEP350 CEP85 CHAF1A CHD1 CIP2A CKAP5 CLSPN CNOT1 CPSF2 CSE1L DDHD1 DDX10 DDX11 DDX21 DEPDC1 DHX15 DHX9 DIAPH3 DLGAP5
DNMT1 DTL E2F8 ECT2 ESCO2 ESPL1 EXO1 FAM111B FANCD2 FANCI FBXO5 FUBP1 G3BP1 GART GCN1 GEMIN5 GEN1 GMPS HAUS6 HEATR1 HELLS HJURP HNRNPU HUWE1 ICE1
INCENP IPO5 IPO7 KIF11 KIF14 KIF15 KIF20B KIF23 KIF24 KIF2C KIF4A KIFC1 KMT2A KNTC1 KRR1 LARP4 LARS1 LMNB1 LRPPRC MAD2L1 MCM10 MCM2 MCM3 MCM4 MCM7
MCM8 MDN1 MGA MKI67 MMS22L MPHOSPH9 MYO19 NCAPD2 NCAPD3 NCAPG NCAPG2 NCAPH NDC1 NEMP1 NOC3L NOLC1 NPM1 NSD1 NSD2 NUFIP2 NUP153 NUP155 NUP205 NUP50 NUP98
NUSAP1 ORC1 OTULIN PAICS PAXIP1 PCM1 PCNA PDCD11 PDS5A PGAM5 PLK4 POLA1 POLE POLQ PRC1 PRKDC RACGAP1 RAD18 RAD54L RANBP2 RBL1 RBM15 RFC3 RFWD3 RIF1
RLIM RP11-22B23.1 RRM1 RRP1B RTTN SETD2 SF3B3 SFPQ SHCBP1 SKP2 SMC1A SMC2 SMC4 SMG1 SPAG5 SRSF10 STIL SUPT16H SYNCRIP SYNE2 TAF4B TASOR2 TCERG1 TICRR TMPO
TOP2A TOPBP1 TPR TPX2 TRRAP TTF2 TTK U2SURP UBR4 UBR5 UHRF1 URB1 URB2 USP24 USP34 USP37 UTP20 WAPL WDR36 WDR43 WDR62 WDR76 XPO1 XPO5 XRCC2
